Gene list: PMC10713402-aging-15-205220-s005.docx-0-RBAK_RBAK
Species: Homo sapiens
Database: Harmonizome dataset Rummagene Transcription Factor Associations 2026
Study: PMC10713402
Set type: transcription factor
Association: gene-transcription factor associations from automated text-mining of biomedical literature
Measurement: association by text-mining

Genes (120):
- STT3B (STT3 oligosaccharyltransferase complex catalytic subunit B)
- AEBP1 (AE binding protein 1)
- KLK6 (kallikrein related peptidase 6)
- GATM (glycine amidinotransferase)
- MAP3K10 (mitogen-activated protein kinase kinase kinase 10)
- CYP8B1 (cytochrome P450 family 8 subfamily B member 1)
- GALNT1 (polypeptide N-acetylgalactosaminyltransferase 1)
- RNF31 (ring finger protein 31)
- NDUFS4 (NADH:ubiquinone oxidoreductase subunit S4)
- CNRIP1 (cannabinoid receptor interacting protein 1)
- PTPN1 (protein tyrosine phosphatase non-receptor type 1)
- CA8 (carbonic anhydrase 8 (inactive))
- DACT3 (dishevelled binding antagonist of beta catenin 3)
- TAS2R38 (taste 2 receptor member 38)
- LFNG (LFNG O-fucosylpeptide 3-beta-N-acetylglucosaminyltransferase)
- CRB3 (crumbs cell polarity complex component 3)
- TBC1D24 (TBC1 domain family member 24)
- ZNF425 (zinc finger protein 425)
- HHIPL2 (HHIP like 2)
- ARHGEF10 (Rho guanine nucleotide exchange factor 10)
- F8 (coagulation factor VIII)
- KCMF1 (potassium channel modulatory factor 1)
- TRIM56 (tripartite motif containing 56)
- PSMB8 (proteasome 20S subunit beta 8)
- H2AC6 (H2A clustered histone 6)
- GPR157 (G protein-coupled receptor 157)
- CEACAM5 (CEA cell adhesion molecule 5)
- SLC37A4 (solute carrier family 37 member 4)
- HTR2C (5-hydroxytryptamine receptor 2C)
- C1orf105 (chromosome 1 open reading frame 105)
- SLC44A5 (solute carrier family 44 member 5)
- CFL2 (cofilin 2)
- SCN2B (sodium voltage-gated channel beta subunit 2)
- NEFL (neurofilament light chain)
- SNX10 (sorting nexin 10)
- FBXL17 (F-box and leucine rich repeat protein 17)
- SSH2 (slingshot protein phosphatase 2)
- CCDC136 (coiled-coil domain containing 136)
- MDGA2 (MAM domain containing glycosylphosphatidylinositol anchor 2)
- UBR1 (ubiquitin protein ligase E3 component n-recognin 1)
- ZNF365 (zinc finger protein 365)
- SOX8 (SRY-box transcription factor 8)
- SLC20A2 (solute carrier family 20 member 2)
- PHYHIP (phytanoyl-CoA 2-hydroxylase interacting protein)
- TMEM200A (transmembrane protein 200A)
- HRC (histidine rich calcium binding protein)
- SEC11C (SEC11 homolog C, signal peptidase complex subunit)
- KY (kyphoscoliosis peptidase)
- LIAS (lipoic acid synthetase)
- S100A11 (S100 calcium binding protein A11)
- CBLL2 (Cbl proto-oncogene like 2)
- GLIS2 (GLIS family zinc finger 2)
- LCORL (ligand dependent nuclear receptor corepressor like)
- MED24 (mediator complex subunit 24)
- SCRG1 (stimulator of chondrogenesis 1)
- DDX19B (DEAD-box helicase 19B)
- TST (thiosulfate sulfurtransferase)
- NDE1 (nudE neurodevelopment protein 1)
- S100A10 (S100 calcium binding protein A10)
- STMN2 (stathmin 2)
- HEBP2 (heme binding protein 2)
- IFNA10 (interferon alpha 10)
- GARIN2 (golgi associated RAB2 interactor family member 2)
- LMLN (leishmanolysin like peptidase)
- RASA1 (RAS p21 protein activator 1)
- LPIN2 (lipin 2)
- ZHX1 (zinc fingers and homeoboxes 1)
- KCNA4 (potassium voltage-gated channel subfamily A member 4)
- PNOC (prepronociceptin)
- UBE2B (ubiquitin conjugating enzyme E2 B)
- BTBD8 (BTB domain containing 8)
- PNMA8A (PNMA family member 8A)
- RNASE6 (ribonuclease A family member 6)
- ELSPBP1 (epididymal sperm binding protein 1)
- NF1 (neurofibromin 1)
- KRT82 (keratin 82)
- CENPA (centromere protein A)
- MCM3 (minichromosome maintenance complex component 3)
- WDR3 (WD repeat domain 3)
- MAPK4 (mitogen-activated protein kinase 4)
- RANBP3L (RAN binding protein 3 like)
- CYP4F11 (cytochrome P450 family 4 subfamily F member 11)
- FIGN (fidgetin, microtubule severing factor)
- EPN1 (epsin 1)
- EPC1 (enhancer of polycomb 1)
- PCDH8 (protocadherin 8)
- OGN (osteoglycin)
- HOXC12 (homeobox C12)
- NFE2 (nuclear factor, erythroid 2)
- ZNF449 (zinc finger protein 449)
- ELAVL2 (ELAV like RNA binding protein 2)
- PURG (purine rich element binding protein G)
- GRM6 (glutamate metabotropic receptor 6)
- KCNA6 (potassium voltage-gated channel subfamily A member 6)
- NDUFS2 (NADH:ubiquinone oxidoreductase core subunit S2)
- ACTG2 (actin gamma 2, smooth muscle)
- NDUFB7 (NADH:ubiquinone oxidoreductase subunit B7)
- CSNK1G2 (casein kinase 1 gamma 2)
- ADRA1B (adrenoceptor alpha 1B)
- PPARG (peroxisome proliferator activated receptor gamma)
- EMP3 (epithelial membrane protein 3 (MAM blood group))
- CENATAC (centrosomal AT-AC splicing factor)
- PPP1R3C (protein phosphatase 1 regulatory subunit 3C)
- HPS6 (HPS6 biogenesis of lysosomal organelles complex 2 subunit 3)
- SNRNP48 (small nuclear ribonucleoprotein U11/U12 subunit 48)
- ADORA2B (adenosine A2b receptor)
- CDH5 (cadherin 5)
- CSMD3 (CUB and Sushi multiple domains 3)
- SLC10A4 (solute carrier family 10 member 4)
- S100A6 (S100 calcium binding protein A6)
- BAMBI (BMP and activin membrane bound inhibitor)
- OR6B1 (olfactory receptor family 6 subfamily B member 1)
- OSBPL6 (oxysterol binding protein like 6)
- HBB (hemoglobin subunit beta)
- GPATCH1 (G-patch domain containing 1)
- CHRDL1 (chordin like 1)
- MYH11 (myosin heavy chain 11)
- ATG16L1 (autophagy related 16 like 1)
- GFRA2 (GDNF family receptor alpha 2)
- SFXN5 (sideroflexin 5)
